TG(18:3(6Z,9Z,12Z)/18:3(9Z,12Z,15Z)/22:5(4Z,7Z,10Z,13Z,16Z))
Homo sapiens, Harmonizome dataset HMDB Metabolites of Enzymes

Link: http://www.hmdb.ca/metabolites/HMDB53173
Set type: metabolite
Association: protein-metabolite associations by manual literature curation
Measurement: association by literature curation

Genes (34):
APOA1, APOA4, APOA5, APOB, APOC3, APOE, CD36, CEL, CES1, CETP, CPT1A, CPT1B, CPT2, DGAT1, DGAT2, LIPA, LIPC, LIPE, LIPF, LIPG, LPL, MGLL, MOGAT1, MOGAT2, MOGAT3,
MTTP, P4HB, PLB1, PNLIP, PNLIPRP1, PNLIPRP2, PNPLA3, PNPLA4, SLC27A1
